Organism: Mus musculus
Source: miEAA, miRTarBase mature

microRNAs (2):
mmu-miR-15a-5p mmu-miR-9-5p

microRNA set: Hs6st1
